Organism: Mus musculus
Source: Enrichr library TargetScan microRNA 2017
Set type: predicted targets of a microRNA
Resource: http://www.targetscan.org/

Genes (1947):
Srf Magec2 Ankrd52 Mrps12 Ankrd10 Zdhhc15 Fli1 Bcl6b Strbp Jdp2 Etnk1 Immt Tnpo1 Rora Gadd45a Ntrk2 Clmn Dgke Senp5 Mllt6 CHRFAM7A Galnt1 Il6ra Dbnl Adam11
Stard13 Dock10 Arhgap35 Inca1 Tmem236 Fam76b Apba1 Inka2 Rpp30 Ubtf Polr2l Iqsec3 Ola1 Efr3a Crcp C8ORF44-SGK3 Foxn3 Large1 Unc5c C14ORF28 Gcc2 Sp3 Cbr4 Arih2os Mblac2
Runx1t1 Cttnbp2nl Spty2d1 Tcf7l2 Bahcc1 Rbsn Ubxn7 Lemd2 Cd302 Coch Rnf139 Rbm4b Mark1 Txnip SSX5 Galnt6 Tent5a Vash2 Grb10 Mau2 Avpr1a Gga2 Tex36 Marchf1 Phf21b
Sfpq Fam91a1 Samtor Khdc4 Sco1 Zdhhc3 Arhgap36 Ppp1r3b Ark2c Lum Mms19 Dusp8 Stim2 Peli1 Clk4 Tifa Sgcd Rps6kb1 Xpo5 Eid1 Ovol1 Prpf38b Lrrn1 Tcaf1 Nr4a2
Ska2 Wnk1 Klhl28 Pkia Efr3b C17ORF58 Hmgb2 Gpr63 Pabpc4l Cbl Gsdmc Slc4a1ap Stk4 Tmod3 Itga1 Mrpl33 Sema7a POM121C Clmp Dsg2 Sgk2 Siah2 POC1B-GALNT4 Cabp7 Pomk
Lypla1 Triap1 Pcdha10 Acacb Pdlim1 Ipcef1 Usp9x Kcnk1 Nebl Tm9sf3 Spata18 Col23a1 Ube3b Ildr2 Dnajc13 Kcnj2 Celf4 Vps26b Rbm27 Samd12 Ctdspl Hmgb1 Pcdhac1 Fam171b Tesc
Wdr59 Ankib1 Frmd6 Mbnl3 Aplp2 Ank2 Ulk1 Ndp Magea4 Fam199x Stam2 Aldh18a1 Cd109 Fam169a Cyp8b1 Yrdc Sc5d Fam171a1 Camk2a Slc20a2 Akap14 Camsap1 Aph1b Kcnip3 Gpat4
Atxn7l1 Ppp2cb Rest Slc22a16 Rmdn2 Ncan Slc7a1 Slc7a2 C9ORF170 Top1 Yy1 Pdk1 Arrdc3 C20ORF24 Spock1 Grem1 Usp6nl Uck1 Neurog2 Ncs1 Hars2 Lrch1 Nhlrc1 Vcl Fpgt Senp2
Vgll3 St18 Arhgap6 Tcf4 Gtf3c1 Stard8 Caskin1 Nkd1 Tmem170b Pcbp2 Pcdha2 Srxn1 Ak3 Ralgapa2 Eif4h Mospd1 Nr2c2 Tbr1 Pde8a Adarb2 Nxf2 Nexmif Il6st Hdx Nptx2
Zic3 Ash2l Echdc3 Ubald1 Rybp Rnf19a Parp12 Ankrd33b Cbx5 Fdx1 Prpf4b Cilk1 Gins3 Rassf3 Tent5d Wif1 St13 Pcmtd2 Rab40c Atg12 Rfx6 Rab8a Fmr1 Pafah1b2 Kcnc1
Fhl2 Zfp407 Plxna4 Pcdha7 Tmem181a Yap1 Wdr82 Telo2 Mlc1 TVP23C-CDRT4 Cand1 Acvr1c Zyg11b Pdlim2 Matr3 Adamtsl1 Rfx7 Bahd1 Ccz1 Mrtfb Scara3 Ube2q1 Suz12 Gzf1 Sult4a1
Itih5 Atp6v0c Prkcb Galnt17 Vamp4 Disc1 Pik3r3 Tafa5 Selenot Btaf1 Hs2st1 Trappc3 Pole3 Sigmar1 Lrrtm3 Ndc1 Slc4a4 Kcnd2 Tmem245 Pkib Serbp1 Rsu1 Sgms1 Gtpbp1 Tmem39a
Rcor2 Pdk3 Arrdc4 Sh2d4a Rimklb Arpp21 Gucy1a1 NXF2B Ntng1 E2f1 Fkbp1a Rab34 Zc2hc1a Sox1 Lpp Gak Cdh12 Hpcal4 Trp53rkb Nelfe Gdf6 Pikfyve Nol11 Sgcb Homer2
Calml4 Gask1b Crebrf Cibar2 Entpd1 Arsa Bhlhe41 Fam120c Rnf44 Rbbp9 Igfn1 Ntsr1 Bmpr1a Mylk4 Myo5a Itpr2 Trim66 COMMD3-BMI1 Tfap2b Kcnab1 LIMS3 Slc46a3 Sirt5 Lsamp Rnmt
Cadm2 Stx12 Pcdh15 Stim1 Sgk3 Myct1 Wnt7b Dgka Klhdc10 Kptn Zfand5 Tmem25 Trak2 Gfra1 Pcdha12 Nod2 Eif5 Piwil1 Kidins220 Abi3bp Sepsecs Pdss2 Asb4 Bag4 Ube2k
Add3 Cdc50a Nphp3 Gabrg1 Clic6 Gpc4 Tmtc4 Zbtb41 Mdm4 P2rx7 Pla2g15 Smc1a Slitrk1 Fkbp5 Syde2 Ebf4 Map9 Id4 Mrpl17 Dld Myoz2 C8ORF37 Egflam Acer3 Fam168a
U2surp Tmem169 Shisa6 Igf2bp2 Sp1 Ca5b KIAA2026 Otud1 Pcdha4 Dcun1d5 Ppm1h Slc52a3 Pfkfb2 Zfp24 Tbc1d24 Fbxo4 Fam133b Fbxo22 Mrps23 Irag1 Ly75 Pex3 Zcchc24 Nt5c1b Map3k21
KIAA1958 Dipk1a Socs4 Pcnx4 Lysmd1 Kcnn3 Rnf144b St3gal4 Shisa7 Chst9 Slc44a3 Bcl10 Calcr Dleu7 Lhfpl3 Ddx17 Dnajb9 Eps8 Pwwp2a Zbtb8b Stau2 St8sia3 Kif1a H6pd Arrb1
Becn1 Pcdha11 Papolg Sms Syt7 Abhd5 Klhl1 Niban1 Pcdha5 Stk35 Slc41a2 Fmo2 Cat Psen1 Pcf11 Brip1 Lamp2 Cdc42ep4 Phc3 Fmn2 Slc27a4 Kcnk15 Syt13 Robo2 Zscan18
Pcdha3 Zfp521 Ms4a1 SETD9 ZNF275 Nlgn2 Mtus1 TTC31 Pcdh7 Ivns1abp Ndfip2 Mapda Cntn4 Tceanc2 Gfpt1 Snx29 Vcan Prr5l Psmg1 Slc2a3 Trip11 Slc25a12 Tbc1d15 Plg ZNF236
Mctp2 Reep1 Spire1 Jam3 Zic4 Raver2 Rbm8a KIAA1522 Riok3 Glyat Nab1 Maf Zfp618 Mtch2 Six1 SSX2 Zfp37 Cyld Ccl2 Slain2 Thsd7a Skida1 Dlg1 Nell2 CNTNAP3B
Dsc2 Msantd4 Clstn1 Adam22 Mex3c Scml4 Rfxap Enox2 Capza2 Appl1 Cnbp Hipk2 Cdk14 Serpind1 Tatdn2 Tbca Dlgap2 Epb41l1 Bmpr2 Ube2a Pom121 Zcchc4 Pdgfra C22ORF24 Sdk2
Tbk1 Ptx3 Eda Ccdc3 Rb1 Tnfaip1 Zmynd8 Arhgef12 Htra3 Ak7 Cd2 Hnmt Spon1 Scube2 Eif3l Gtf2f2 Mtch1 Psap Hic2 Scd1 Kcnk2 Snx16 Stxbp5l Fgd1 Agk Prdm16
Cpeb4 KIAA0825 Megf9 Rpl39 Hltf Lifr Ptprd Prkce Aqp7 Dna2 Myo16 Vcf1 Cebpa Mstn Rgs7bp CXORF38 Dsn1 Eeig2 Cdc42se1 Dlx2 Bmp7 Stx6 Wfdc5 Bicd1 Gpd2
Pgm2l1 Tbl2 Gtf3c2 Gpr52 Igfbp3 Larp4b Etv5 Olig1 Lyrm2 Slc13a3 Tprg1 Pnma3 Pex19 Olfml1 Hdhd2 Hk2 Cadps2 Nampt Crls1 Wdr26 Gbp3 Osbpl3 Unc5b Cmtm8 Gatad2b
Megf8 Siglec1 St8sia4 Ttc39c Cct6a Igf1 Usp12 Lrrk2 Tbce Jph2 Stx3 Kdm1b Micu3 Chn2 Gpr26 Fbxl18 Irs2 Gcfc2 Arhgap5 Rcbtb1 Pkig Rad23b Jchain Limd1 RUSC1-AS1
Usp37 Elfn2 Agpat4 Csnk1d Gab1 Peg10 Mlf1 KIAA1147 Prmt8 Ppargc1a Kcnq5 Lypd6 Insyn2a Nacc2 Klf8 Cep164 Nceh1 Clcn6 Zxdb Txnrd2 Gpr88 Plrg1 Prkaa1 Gcnt2 Icmt
Sntb2 Matn3 Zbtb3 C2cd4a Fgf1 Zeb2 Dcaf10 Msr1 Fshb Gbp7 Ncoa3 Arl14 Mthfd2l Dlg5 Ocln Cyfip2 Siah3 Kif3a Wdhd1 Has3 Slc34a3 Sos1 Cntnap3 Casc3 Ppp3ca
Colgalt2 Ctsc Ptprc Mccc2 Ago4 Seh1l Plagl1 Ubqln1 Nr3c2 Mcts1 Grk3 Nxt1 Lacc1 Mgat4a Stat5b Zswim2 Meioc Gpihbp1 C11ORF54 Zbbx Fzd3 Zfp91 Zcchc10 Pard3b L3mbtl3
Armcx2 Susd5 Gm13377 Palld Wdr1 Nptxr Synpo Gja1 Dgki Sgsh B3galnt2 Ptdss1 Sh2d2a Tenm1 Klhl15 Slc24a4 Arid1b Nmt1 Hao1 Magel2 Klhl13 St6gal1 Vps13a Scai Racgap1
Luc7l3 Ccdc60 Akr1d1 Ric1 C11ORF96 Phf1 Nckipsd Ndnf Sdcbp Pak6 Emb Aff2 Msi1 CCZ1B Cbln2 Tmem167 Agpat5 Wsb2 Neurod4 Rchy1 Psme3 Trim9 Wwp2 Setdb2 Galnt4
Plagl2 CT62 Fgf2 Chm Ddx31 C5ORF63 Pex5 Kctd18 Insc Zbtb40 Cep135 Ano3 Enah Snrpe Fgf7 Stx17 Spock3 Abcb10 Zmat3 Neurl2 Otud4 Prrc1 Ahctf1 Fmn1 Icos
Gbp4 Kcnc4 Tlr7 Ube3a Prdm6 Dek Dok6 Gna13 Fut9 Srek1 Hyou1 Cramp1 Sox6 Sh3pxd2a Pnpla8 Sema3c Grsf1 Elovl4 Lox Snx5 Nyap1 Igf1r C2ORF69 Slc30a7 Dmrt2
Cldn2 Raph1 Zc3h15 Abca12 Zdhhc22 Rbfox3 Rab31 Lztfl1 Ensa Zfp185 Hoxd3 Pip4p2 Srl Sun3 Rax Atp13a4 Mysm1 Ppp1r17 Dsg3 Pax6 Slc6a14 Caln1 Cdc40 Fam50a Gcg
H2aj Fn1 Ralyl Fbxw7 Strn Rnf144a Btn1a1 Nsd2 Kif1c Kmt2c Tnfsf15 Clec4d Prlr Kcnip4 Kctd12 Katnip ZNF483 Rdh10 Mcub Gjc1 Pcdh11x Zfp664 Zfp512b Map2 Rps6ka2
Lpcat1 Eaf1 Spg7 C19ORF12 Rela Mpeg1 Ranbp2 Tll2 Fbxw9 Cep41 Fam13a Tmprss11b Pax4 Vcpip1 Ghdc Slc25a25 Arid3b Pnma5 Smim20 Pdpk1 Rap2a Cnr1 Ccdc93 C16ORF58 Slc6a8
Eif4ebp2 Serpine1 Dock4 Ascl1 Kmt2a Slc33a2 Hlf Ubash3b Zxda Pcgf5 Crot Vezf1 Acvr2a Fcho2 Shank2 Psma5 Sfrp1 Cyp1b1 Vamp1 Atp5f1c Pttg1ip Ralgapb Ccn3 Acaca Zbtb34
C9ORF163 Fut8 Akt3 Thnsl2 Heca Tbx19 C1qb Fign Krt82 Kbtbd11 Mxd1 Dbndd2 Ghitm N4bp1 Bmper Pias2 Rbl2 Cfap73 Apba2 Rgs12 Awat2 Irs1 Cdcp1 Lrrc38 Nyap2
Insig2 Cnot6l Bnip3l Mtmr6 Acer2 Nppa Tub Brwd1 Pura Abhd15 Dcp1a Xpo4 Tsnax Cfl2 Slc35e2 Grin2a Nrip1 Flot2 Sh3d19 Ccpg1 C5ORF34 Dclre1b C1qtnf7 Slc39a6 Prrg1
Adam10 Aadacl3 Slc5a8 Hnrnpk Dclk1 Itga6 KIAA0368 Ppp1cb Rad18 Gabrb2 Larp1b Nudcd3 Hcn1 Trub1 Hemk1 Glg1 Phldb2 C18ORF54 St6galnac3 Sema3a SSX2B Fhdc1 Dgkg Scamp1 Gdnf
Ism2 Adh7 Sell Cacybp Rbm15b Vma12 Abcd2 Dab2ip Agrp Myo1d Tars1 Nedd9 Tmem94 Evi5 Lamp5 Rragd Ikzf2 Trps1 Ash1l Cops7a Rbm14 Ccny Sar1a Zfp740 Zfp365
Retreg3 Yaf2 Gk5 Uck2 Crtc1 C1galt1 Ppp1r3c Atf3 Cntln STAG3L4 Plekhm2 Dnajc5b Pnn Laptm4b Klhl3 Tgfbr1 Slc25a23 Tnrc6c Clstn2 Nanos1 Etv1 Pctp Adamts4 Il5 Cycs
Nup98 Kctd9 Ibtk Dtx4 Haus2 Prkrip1 Zfp146 Adamts3 Zfp704 Ubn2 Rcor3 Susd1 Tmc8 She Bcl2 Klf9 Trim5 Dusp16 Vsig1 Rab3b Or13a1 Camk2d Elf3 Dennd4b Frem2
Rad21 Nfatc3 Hoxa7 Lmx1b Pcdha8 Zfyve1 Cplx1 Scn7a Dlx5 Tktl1 Taf9b Fkbp7 Cggbp1 Aak1 Exoc5 Ophn1 Riox2 Pxdn Tmem215 Noct Ube3c Dhdds Pcdh17 Rnf14 Dap3
Ccng2 Sort1 Tmem68 Thrb Chuk Serinc1 Prkg2 Arl5a Srsf1 Apbb1 Enpp4 L2hgdh Wnt16 Rpe Pcnp Pgap1 Elmod2 Atf7ip2 Icam4 Tapt1 Dexi Zbtb38 Hbegf Med13 Gjb4
Ucma Slc7a14 Adcyap1 Epm2a Pdp2 Mmp3 Magea5 Nos1ap Slc35f5 Trim36 Cdk17 Parpbp Rac2 Srek1ip1 Crebzf Htt Slc38a1 Klf3 Chst15 Tgif2 Papss2 Snx6 Pclo Fam8a1 Tmem237
Ptch1 Apobec4 Thsd4 Pyroxd1 Grik3 Gcsh Gjb2 Srrm4 C1ORF21 Pla2r1 Rhoq Fxn Rhbdd1 Gns G2e3 Med14 Pabpc5 Atp10b Ptpn3 Spock2 Atxn2 Atg7 Kpna1 Sim2 Kpna6
Cpm Fam216b Usp35 Cux1 Chmp1a Depdc1a Khnyn Map3k3 Papolb Ncam1 Rprd1a Btbd18 Sh3bgrl Cfap161 Aldh5a1 Bbx Cul5 Qki Retreg1 Arl6ip5 Myo6 Myom1 Guca1b Rgs6 Pon2
Rcan2 Dusp4 Zdbf2 Rubcnl Map6 Sf3b3 Tpd52 Dcaf12 Zdhhc21 Fbrsl1 Wasf3 Vit Phyhipl Dnm3 Vamp7 Grid2ip Ldb3 Parp14 ARMCX5-GPRASP2 F8 Phlda1 Surf4 Diablo Nav1 C6ORF89
Erc1 Pxylp1 Mob1b PCDH11Y Arg1 Cmtm4 Foxa1 Nfatc1 Dgkq Slc18a2 Arf3 Nek9 Cdv3 Tmem235 Prg4 Pakap Emp2 P2ry1 Dnmt3b Adgrg5 Commd2 Fasl Xpr1 Pptc7 Pde12
Hs3st1 Dnajc25 Bdp1 Ankrd6 Ddx54 Zc3h6 Npr3 Tnfsf11 Glt6d1 Cacnb4 Lrrc8c Rbms3 Mmut Fryl Syt6 Gprasp2 Trib1 Pdcd10 Pag1 Pappa Nme9 Gata4 Twsg1 Kcnk10 Lrp11 Ss18l1
Atp11a Dnajc11 Syne2 Usp15 Npy2r Smim7 Rnf8 Dlx1 Kcnq3 Dtl Lhfpl2 Plch1 Creb1 FAM133A Nfasc Atcay Ccdc186 Trem1 Shoc2 Arap2 Suv39h2 Nanos2 Ppp1r9a Bcl2l2 Dcaf11
Rbl1 Ptbp3 Faxc Laptm4a Lax1 C7ORF72 Smim14 Samd8 Arhgef26 Sdc2 Kdm7a Mecom Slc72a1 Amer2 Rere B3galt1 Nmt2 Ptger4 Muc20 Rfx4 Ppp4r1 Tldc2 Aqp1 AW554918 Tbc1d4
Mical3 C18ORF25 Rin2 Mcu Abl2 Lpxn Gnai1 Dhrs13 Sypl1 Mefv Gnao1 Alpk3 Ubiad1 Lin28b Nkg7 Sub1 Chrna7 Syt4 Lepr Spata13 Nadk2 Chd2 Ncald Nr2f2 Tia1
Slc4a8 DCAF16 Hpgd Slc25a36 Pdia4 Brwd3 Tor1aip2 Kynu Reln Parva Txndc17 Tafa4 Hacd4 Stx11 Rundc3b Gprin3 Gas1 Cd2ap Map1lc3b Myt1l Arfgef2 SRRM5 Zbtb46 Pcsk6 Elavl1
Pou2af1 Pde11a Kcnt2 Npc1 Tmem132c Mif4gd Mbnl1 Myom2 Or10q1 Septin9 Emp1 Cdsn Sirpa Vps4b Sestd1 Cpt1b Sh2d1b1 Ppme1 Trerf1 Gbp2b Slc44a5 Elac2 Zfp526 DCANP1 Foxo1
Vstm4 Foxc1 Dzip1 Prkch KRTAP4-11 Dram1 Otogl Kbtbd6 Kctd5 Sec14l5 Celf1 Grm8 Slc2a13 Rbfox2 Tuba1a Dcaf5 Prps1 Kcna5 Galc Ahcy Zfyve16 Dpysl3 C18ORF63 Fgd6 Fads1
Gcnt1 Pcdh19 G3bp2 Irf2bp2 Xylt1 Hycc2 Trim42 Bmi1 Vav2 Tspan5 Plod3 E2f7 Ddah1 Slc35f2 Bche Mrps16 Coq9 E2f2 Ncor2 Cert1 Rbfox1 Chic1 Gpr173 Nrg2 Slamf8
Kcnk3 Frmpd4 Snn Rtkn2 Pcdha1 Esrrg Epha10 Degs1 Tnrc6b Ccdc181 Ogdh Exd2 Zkscan6 Ppfibp2 Pan3 Zfp661 Tial1 Atp11c Taok3 Pcdhac2 Tspan14 Tab3 ZNF25 Ncbp1 C3ORF62
Gria4 Akap6 Rap1b Dnah14 Ypel5 Tagln3 Epc2 Fam107a Tnp2 Supt3 Wdfy2 Senp1 Atxn1l Mypn Nfat5 Clcn4 Kif24 Duox2 Wtip Mettl8 Mpped2 SLC35E2B Nhlh1 Timm21 Tpcn1
Mlec Mphosph6 Scaf4 Rdh13 Zfp706 Insr Fgfr1op2 Foxl1 Gpatch2 Tpm2 Cep85l Sema5b C16ORF72 Elk4 Lnx2 Cyb561d1 Auts2 Ddn Fgfr3 N4bp3 Map3k1 Cdrt4 Cntnap2 Boll Prpf4
Cxcl14 Rexo1 Slc25a13 Enkur Cdr2 Cacul1 Mib1 Chst1 Dlat Otx2 Spcs2 Cd300lf Slc30a10 Pdha2 Secisbp2l Bltp3b Sash1 Ppil4 Plekhm3 Tnks Nedd1 Mob3b Paqr9 Rftn1 Fan1
Slco3a1 Gas2 Iyd Ankrd13a Tmem179b Cnn3 Masp1 Prrx1 Ss18 Itga3 Sec11c Uap1 Rnf6 Dock5 Ulk2 Picalm Spopl Aplf Yipf6 Cnnm1 Pde4dip Aff1 Igsf5 Ankrd12 Clcf1
Ppp2ca Sh3rf1 C14ORF180 Styx Slc6a6 Synpo2 Pank1 Tmod2 Ankrd39 Ano6 Fyco1 Rufy3 Usp30 Rhebl1 Fate1 Hmgcs1 Il36g Ccdc112 Ldlrad4 Grin2b Tafa1 Csnk1g1 Olfm4 Psme3ip1 Hook3 Trip13
Actbl2 Pls1 Akap5 Mcfd2 Dcc Sftpa1 Nr4a3 Actr2 Pou2f1 Ednrb Plxna3 Slc12a2 Paip2b Tmem33 Meox2 Cenpp Fnip1 Syncrip Yipf5 Ankrd22 Gpcpd1 Psmf1 Cygb Adamts6 Tmem201
Hsdl1 Cdc14b Ikzf4 Cd44 Spg11 Inhbe Stk38 Otp As3mt Med9 Fam98b Zdhhc6 Clic5 Anks1b Phip Ptgs1 Pcdha6 Nrsn1 Cisd2 Rbbp5 Shc3 Slc4a7 Paxbp1 Bach1 Wdfy1
Slc28a3 Tent4b Amotl1 Wee1 Fam135a Tram2 Tmem168 Kif1b Csrnp3 Vps25 P2ry13 Rapgef2 Clec16a Tbx15 Lrrc4 Qrsl1 SLCO1A2 Ercc4 Katnal1 Stxbp6 Ankrd50 Tspyl4 Usf3 Cebpg S100pbp
Klf5 Aurkc Prepl Ppil2 Cs Lrrfip2 Arpc5 Brpf3 Ppic Msx2 Kcne4 Nbr1 Stimate Relch Psapl1 Slc38a4 Tgfb2 Vamp3 Psmd5 Taf7l Pcdha9 Cpxm2 Kcnab2 Trip12 Socs6
Fgf12 Wwp1 Slc26a2 Asphd2 Wdr37 Cacna1c Cd84 Cdk6 Tgfbr2 Eny2 Cnp Flrt2 Slc5a12 Matn2 Mbtps2 Inpp4a Hnf4a Fam120a Lnpk Csnk2a1 Klhl24 Muc13 Pdcd2 Slitrk4 Spmip8
Vav3 Smpx Ccnk Nr5a2 Prx Crtam Sp4 Mgat3 Grid1 Rrp1b Prelp Esyt2 Dlg2 Tll1 Wdr72 Pogk Mtx3 Slc12a1 C2ORF68 Dennd1b Ccser2 Rab3d Dgkb Cdc42 Ptar1
Rpa1 Snx1 Rad51b Luzp2 KRTAP4-5 Rasa3 Elovl6 Esrp1 Lman1 Lancl3 Akt1 Ipo8 Dram2 Helz Nufip2 Bod1 Mal2 Scg3 Acy1 D630045J12Rik Spry3 Ak4 Igf2bp1 Map3k13 Cask
Pkn2 Mecp2 Zfp451 Ero1b Arid5b Trpc3 Orc5 6430548M08Rik Gabra2 Plcl1 Rassf6 Septin10 Usp13 Clip4 Adam19 Klhl20 Scn2a Tgfa Itpk1 Zfp217 Cers6 Zfp319 Ddx3x Mitf Lgr4
Trpa1 Cep128 Amot Ak5 Cln6 Ufl1 Cacna2d3 Man1a Ssbp2 Ppm1b Akr1b10 Cdkal1 Sanbr Stx7 Slc17a4 Spin4 Kcnmb1 Slc39a13 Arsj Tceal9 Csmd1 Lgi2 Trpm7 Zbtb1 Hrh3
Hnrnpf Kpna4 Uqcrb Ppp1r3d Antxr2 Zc3h12c Col26a1 Acp3 Tsc1 Sema3e Cd86 Trim29 Vdac1 Mob4 Zfp445 Hook1 Ppp1r16b Zkscan4 Zcchc14 Sec63 Xiap Urb1 Lyz1 Tef Lrrc58
Ets1 Lrrfip1 Samsn1 Ino80d Pla2g4e Ccdc25 LY75-CD302 Gpr155 Mtmr7 Zfp280c Kctd7 Cyria Kbtbd13 Rnf141 Arhgef3 Zfp354b Tlcd3a Mef2c C17ORF100 Sf3b1 Lrp8 LIMS4 Robo1 Tmprss11a Arhgap12
Phyhd1 Uxs1 Ccdc91 Ppbp Tent5c Zbtb10 Hs6st3 Aebp2 Arb2a Pdk4 Sema5a Ctcf Trim67 Gid8 Ccdc126 Wdr77 Nr2e3 Ammecr1 Atp8a1 Sphk2 Epm2aip1 Tmprss12 Them6 Tbc1d10a R3hdm1
Pbrm1 Amfr Ap4e1 Ermp1 Zfp36l2 Six4 Ddhd1 Ccnb1 Egr3 Coro7 Grm4 Slc25a51 Fndc9 Sp2 Ywhag Spred1 Cnr2 Fyn Mta1 Mbd1 Insm2 Dcun1d1 Rnf216 G6pc1 Enpep
Scaf11 Ube4a Arl3 C1qtnf3 Ppp1r1a Wdr33 Wwc2 Zfp346 Zfp609 Ttc7b Dnah11 Nanp Zbtb33 Sh3tc2 Sack1a Zdhhc2 PIH1D3 Casp2

Set: mmu-miR-448-5p
